# regulation of nucleotide-excision repair (GO:2000819)

Organism: Mus musculus
Source: miEAA, GO Annotations indirect mature

microRNAs (70):
mmu-let-7b-5p mmu-miR-1187 mmu-miR-1198-5p mmu-miR-122-5p mmu-miR-124-3p mmu-miR-129-5p mmu-miR-136-5p mmu-miR-142a-3p mmu-miR-17-5p mmu-miR-181a-5p mmu-miR-181b-5p mmu-miR-181c-5p mmu-miR-181d-5p mmu-miR-19b-3p mmu-miR-1a-3p mmu-miR-206-3p mmu-miR-212-3p mmu-miR-216a-5p mmu-miR-216b-5p mmu-miR-223-3p mmu-miR-26a-5p mmu-miR-290a-5p mmu-miR-292a-5p mmu-miR-297a-5p mmu-miR-297b-3p
mmu-miR-30e-5p mmu-miR-324-3p mmu-miR-329-3p mmu-miR-33-5p mmu-miR-335-3p mmu-miR-340-5p mmu-miR-346-5p mmu-miR-3473c mmu-miR-34a-5p mmu-miR-34b-5p mmu-miR-362-3p mmu-miR-362-5p mmu-miR-377-3p mmu-miR-425-5p mmu-miR-466a-3p mmu-miR-466a-5p mmu-miR-466d-3p mmu-miR-466d-5p mmu-miR-466e-3p mmu-miR-466e-5p mmu-miR-466f-3p mmu-miR-466i-3p mmu-miR-466i-5p mmu-miR-466k mmu-miR-466l-5p
mmu-miR-466n-3p mmu-miR-466p-5p mmu-miR-467f mmu-miR-467g mmu-miR-511-3p mmu-miR-541-5p mmu-miR-543-3p mmu-miR-546 mmu-miR-669m-3p mmu-miR-690 mmu-miR-6951-3p mmu-miR-7116-3p mmu-miR-743a-3p mmu-miR-743b-3p mmu-miR-758-3p mmu-miR-7650-3p mmu-miR-7b-5p mmu-miR-883a-3p mmu-miR-883b-3p mmu-miR-9-5p
